Gene set: L-Carnitine
Species: Homo sapiens
Database: Harmonizome dataset DrugBank Drug Targets
Link: http://www.drugbank.ca/drugs/DB00583
Set type: drug
Association: protein-drug associations by manual literature curation
Measurement: association by literature curation

Genes (14):
- CES1 (carboxylesterase 1)
- CPT1A (carnitine palmitoyltransferase 1A)
- CPT2 (carnitine palmitoyltransferase 2)
- CRAT (carnitine O-acetyltransferase)
- CROT (carnitine O-octanoyltransferase)
- MPO (myeloperoxidase)
- SLC22A16 (solute carrier family 22 member 16)
- SLC22A4 (solute carrier family 22 member 4)
- SLC22A5 (solute carrier family 22 member 5)
- SLC22A8 (solute carrier family 22 member 8)
- SLC25A20 (solute carrier family 25 member 20)
- SLC25A29 (solute carrier family 25 member 29)
- SLCO1B1 (solute carrier organic anion transporter family member 1B1)
- XDH (xanthine dehydrogenase)
